Organism: Homo sapiens
Source: miEAA, MNDR precursor

microRNAs (12):
hsa-mir-1184-1 hsa-mir-124-2 hsa-mir-124-3 hsa-mir-151a hsa-mir-1972-1 hsa-mir-203a hsa-mir-371a hsa-mir-451a hsa-mir-486-1 hsa-mir-509-1 hsa-mir-663a hsa-mir-664a

microRNA set: Heart Diseases
